Organism: Mus musculus
Source: SMPDB, Enrichment Map gene sets
Note: members projected from human orthologs

Genes (14):
Mpc1, Aldoa, Pank4, Slc25a11, Mdh2, Pck1, Hk2, Tpi1, G6pc1, Gpi1, Galm, Eno1b, Fbp1, Pgam2

Pathway: Glycogenosis, Type IA. Von Gierke Disease
Identifier: SMP0120864
